Organism: Homo sapiens
Source: Orphanet rare diseases and associated genes

Associated genes (2):
- NBAS (NBAS subunit of NRZ tethering complex): disease-causing germline mutation(s) (loss of function), PMID:26073778
- RINT1 (RAD50 interactor 1): disease-causing germline mutation(s), PMID:31204009

Disease: Fever-associated acute infantile liver failure syndrome
A rare genetic parenchymatous liver disease characterized by infantile or early childhood onset of recurrent episodes of acute liver failure precipitated by a febrile illness. During the life-threatening episodes, patients present with vomiting, lethargy, jaundice, as well as elevated levels of liver enzymes and coagulopathy. There is usually complete recovery between the episodes with conservative treatment.
Identifier: ORPHA:464724
Parent terms: is a Genetic parenchymatous liver disease; is a Rare parenchymal liver disease
